# SMG1 human kinase ARCHS4 coexpression

Organism: Homo sapiens
Source: Enrichr library ARCHS4 Kinases Coexp
Set type: genes whose expression correlates most with the named gene across public RNA-seq samples
Resource: http://amp.pharm.mssm.edu/archs4

Genes (299):
AAK1, ACIN1, ADAM32, AFF1, AGO2, AHCTF1, AHNAK, AKAP13, ANAPC1, ANKRD44, AP000347.2, AP000769.1, APOL6, ARAP2, ARFGEF1, ARFGEF2, ARHGAP26, ARHGEF12, ARID1B, ASH1L, ASTN2, ASXL2, ATAD2B, ATG2B, ATM,
ATP11A, ATP11B, ATP8A1, ATP9B, ATXN1, ATXN7, B4GALNT2, BAZ2A, BCL2, BIRC6, BLOC1S6, BLTP1, BRAF, BTAF1, CCDC125, CCDC88C, CCR9, CDK12, CDK13, CENPUP2, CEP192, CEP350, CFLAR, CHD2, CHD8,
CICP14, CIITA, CLN5, CNOT1, CREBBP, CUL9, CYB5R4, CYLD, DDHD1, DDX17, DDX6, DENND11, DENND4A, DGKH, DICER1, DIDO1, DMXL1, DNAH1, DNAJC10, DNAJC13, DNHD1, DOCK10, DOCK2, DOCK8, DOCK9,
DST, DYRK1A, ELK4, EP300, EP400, EPB41, ERBIN, ERVW-1, ESYT2, ETS1, FAM241A, FNBP4, FRK, FRYL, FSIP2, GOLGA2P5, GOLGB1, GPATCH2L, GPCPD1, GRAPL, GVINP1, HAPSTR1, HECTD1, HECTD4, HELB,
HELZ, HERC1, HERC2, HIPK1, HIVEP1, HIVEP2, HLA-DQA1, HNRNPU, HTT, HUWE1, IGF2R, IKZF1, IKZF2, INPP4A, INSR, INTU, IQGAP1, ITGA4, ITK, ITPR2, ITSN2, JMJD1C, KANSL1, KAT6A, KDM2A,
KDM4C, KDM7A, KIAA1328, KMT2A, KMT2C, KMT2D, KYNU, LENG8, LIMD1, LNPEP, LPP, LRBA, LYST, MACF1, MAP3K1, MARF1, MBD5, MBNL1, MDM4, MED13, MED13L, MGA, MICAL3, MIPOL1, MLLT6,
MON2, MORC4, MPV17L, MYCBP2, MYSM1, N4BP2L2, NCOA2, NCOR1, NEDD4, NFAT5, NIPBL, NLRC5, NOPCHAP1, NOTCH2NLA, NPIPB5, NR2C2, NSD1, NUFIP2, NUP153, OGT, PARP14, PARP15, PARP8, PCF11, PCNX1,
PCSK7, PDS5A, PEAK1, PFN1P2, PHC3, PHF3, PIEZO2, PIK3R1, PIKFYVE, PKD1P1, POLR2J3, PRDM2, PRKDC, PRR14L, PRRC2C, PSME4, PTAR1, PTPRC, PTPRJ, RALGAPA1, RALGAPA2, RALGAPB, RANBP2, RBL2, RBM33,
RBM39, REL, RELCH, RESF1, REV3L, RIC1, RICTOR, RNF169, RNF213, ROCK1, RORA, RP11-124L9.2, RP11-274B21.1, RP11-488L18.4, RP11-686D22.10, RPAP2, RREB1, SCAF11, SETD2, SETD5, SETX, SF3B1, SFPQ, SFT2D2, SLC12A6,
SMARCA2, SMCHD1, SMG1P2, SMG1P3, SMG1P4, SMG1P5, SMG1P6, SON, SORL1, SP1, SP100, SP3, SPEN, SPG11, SPTBN1, SRCAP, SRRM2, SSH2, STK4, STRN, SULT1B1, SYNE1, SYNE2, SYNE3, SZT2,
TAB3, TACC1, TAF1, TAOK1, TASOR2, TCF20, TEP1, TET3, TIGD1, TMEM131L, TMEM14EP, TMEM63A, TRANK1, TRAPPC10, TRIM56, TRIO, TRIP12, TRPM7, TRRAP, TYRO3P, UBR4, UBR5, UGGT1, USP15, USP24,
USP34, UTRN, VPS13A, VPS13B, VPS13C, VPS13D, WASH5P, WDFY3, WDFY4, WDPCP, WDR26, WNK1, XAF1, XRN1, YEATS2, ZBED6, ZBTB37, ZC3H11A, ZFYVE26, ZNF207, ZNF407, ZNF609, ZNF736, ZZEF1
